Organism: Homo sapiens
Source: Harmonizome dataset CCLE Cell Line Gene Mutation Profiles
Set type: cell line
Association: gene-cell line associations by mutation of gene in cell line
Measurement: gene mutation by hybrid capture sequencing

Genes (112):
ACACA ADAM17 ADAM18 ADAM28 ADAM32 ADAMTS19 ADGRG4 AKAP4 AKAP9 ALPK2 APC ARID1A BICRA BIRC6 BRAF BRD3 BRSK1 CACNB2 CDK11B CEP43 CHD1 CIT CLTCL1 COQ8A CREB3L2
DDR1 DGKB DOCK3 EHBP1 EPHA6 EPHB6 ETV1 FLI1 FN1 FNBP1 GLI3 GRIA3 GUCY1A2 HNF1A HNF1B HSP90B1 IL1RAP ILK INSRR ITPR1 KALRN KDM6A KDR LETM2 LMTK3
LRP1 LRP1B LRRC2 MAML2 MAML3 MAP3K1 MAP3K14 MAP3K5 MAPK14 MAPKAPK3 MED13L MITF MMP1 MYT1 NCAM1 NEK3 NFIA NIN NOTCH4 NPR1 NPR2 NR1H2 NSD2 NTRK2 NUMA1
NUP153 PAX3 PDE4DIP PDGFRA PDK4 PEAK1 PIK3C2A PIK3C2G PIK3CB PRKD1 PRKDC PTPRT PTPRU RAPGEF2 RCBTB2 RECQL4 RICTOR ROBO2 RPS6KA5 RPS6KL1 SEPTIN9 SMG1 SPP1 STARD3 STK31
TENM1 TERT TET2 TGS1 TMEM123 TP63 TRIM33 TRPM6 TTBK1 TTN VEGFC WEE2

Set: SKMEL5
Human caucasian skin melanoma cell line; established from a 24 year old Caucasian female. Derived from: axillary node. (BRENDA Tissue and Enzyme Source Ontology, BTO_0002134)
